Monocytosis
Mus musculus, Rat Genome Database disease ontology annotations

An abnormal increase in the number of monocytes in the circulating blood. [Merriam-Webster]

Identifier: DOID:9004473
Parent terms: is a Leukocytosis
Evidence codes: IMP mutant phenotype; ISO sequence orthology

Genes annotated directly (2):
- Slc35a2 (solute carrier family 35 (UDP-galactose transporter), member A2): ISO from ClinVar PMID:25741868
- Tet2 (tet methylcytosine dioxygenase 2): IMP PMID:24218139
